# PML MCF-7 hg19

Organism: Homo sapiens
Source: Enrichr library ENCODE TF ChIP-seq 2015
Set type: target genes near binding peaks of a transcription factor in ChIP experiments
Resource: http://genome.ucsc.edu/ENCODE/downloads.html

Genes (887):
ABCA5, ABCF3, ABTB2, ACAA1, ACAD10, ACADSB, ACBD3, ACBD5, ACOX1, ACSL3, ACTN1, ACTN4, ACTR2, ADAT2, ADCK5, AIMP2, AKAP13, ALKBH2, ALKBH5, AMDHD2, AMIGO3, AMZ2, AMZ2P1, ANKRD39, ANKZF1,
ANXA4, AP4M1, AP5S1, APBB3, API5, APMAP, APRT, ARB2A, ARF1, ARF6, ARFGAP1, ARFRP1, ARHGAP12, ARPC1A, ARRDC2, ASCC2, ASH2L, ASXL2, ATG9A, ATIC, ATP1A1, ATP1B3, ATP2A2, ATP6V1C1, ATP6V1G1,
ATR, ATRIP, ATRN, ATXN2, B3GALT4, B4GALT7, BAG3, BAIAP2, BAMBI, BARD1, BBLN, BBS10, BBS4, BCDIN3D, BCL2L13, BCLAF1, BDNF-AS, BIRC6, BLCAP, BMS1P4, BRAP, BRCA2, BRK1, BTBD10, BTG2,
C11orf24, C12orf57, C16orf46, C17orf58, C18orf32, C19orf33, C19orf48P, C1orf35, C2CD5, C5orf34, C6orf52, C8orf76, C8orf82, CA8, CABYR, CALM1, CCAR1, CCAR2, CCDC159, CCDC87, CCNC, CCSER1, CCT4, CCT6A, CD2AP,
CD68, CDC73, CDH1, CDK1, CDK11A, CDK11B, CENPK, CES2, CFAP298, CFAP410, CHCHD7, CHD4, CHMP2B, CIAO2B, CIAPIN1, CINP, CIP2A, CIPC, CITED4, CKAP5, CKLF, CKLF-CMTM1, CLCN3, CLEC16A, CLNS1A,
CMC1, CNP, CNPPD1, CNST, COA5, COA6, COG2, COX16, COX18, COX20, COX5A, CPNE1, CPSF6, CRBN, CREB1, CRISPLD2, CRLS1, CROT, CSPP1, CST3, CSTB, CTNNB1, CTNNBL1, CTNS, CTU2,
CUL7, CYB5D2, CYBC1, DCAF17, DCAF5, DCPH1, DDB1, DDX55, DDX6, DECR2, DEPDC1B, DGAT1, DGCR6L, DHFR, DHODH, DIAPH1, DIPK2A, DISP3, DLL4, DNAJA1, DNAJB9, DNAJC9, DNASE2, DONSON, DPH3,
DPH7, DPY19L3, DPY19L4, DRAP1, DRG2, DSCC1, DSTN, DTWD1, DTYMK, DUSP1, DUT, DVL2, DYNC2I2, EAF1, ECHS1, EDC4, EDF1, EDRF1, EEF1A2, EEF1AKMT1, EEF2, EFCAB11, EGLN3, EHD1, EIF2AK1,
EIF3L, EIF4E2, EIF4EBP2, EIF4G2, ELF3, ENDOG, ENO1-AS1, EP400P1, EPB41L5, EPN1, ERCC3, ERH, ERI2, ERMARD, ERN1, ESRP2, ESYT2, ETFA, EXOSC3, EXOSC4, EXOSC6, EZR, FAAP100, FADD, FAF1,
FAM120B, FAM131A, FAM13B, FAM149B1, FAM162A, FAM227B, FAM234A, FAM43A, FANCC, FANCF, FANCL, FANK1, FASTK, FBL, FBXO42, FBXW2, FGFR1OP2, FIBP, FKBP2, FLJ37035, FLOT2, FNBP1, FNDC3B, FRMD6-AS1, FSAF1,
FSCN1, FTH1, FTL, FUBP3, G2E3, GABPB1-IT1, GADD45B, GADD45G, GANAB, GAPDH, GATAD1, GATC, GCC1, GCC2, GDF15, GDI2, GEMIN7, GET4, GFOD2, GGCX, GINS1, GLI4, GLMN, GLRX3, GLS,
GMPS, GNA13, GNAI3, GNB1L, GNPAT, GOLPH3, GPAM, GPATCH2L, GRPEL2, GSTCD, GTF2A1, GTF3C3, GUSB, H1-10, H1-10-AS1, H2AC25, H2AC6, H2AJ, H2AX, H2BC10, H2BC9, H3C11, H3C6, HARS1, HARS2,
HAUS2, HAX1, HCG25, HEATR5A, HELQ, HES1, HEXA-AS1, HIF1A, HIF1AN, HIGD2B, HLCS, HMGCL, HNRNPA1L2, HNRNPA2B1, HNRNPH1, HNRNPU, HPS4, HSPA4, ID1, IDE, IDH2, IDI1, IER5L, IFT22, IGHMBP2,
IL4I1, IMMP2L, INPP5E, INPP5K, INTS12, INTS13, INTS14, INTS5, IRF3, IWS1, JMJD7, JMJD7-PLA2G4B, JUP, KANSL2, KARS1, KAT8, KCNQ1OT1, KDM5B, KHNYN, KIF11, KITLG, KLHDC2, KLHL21, KLLN, KRCC1,
LACTB2, LENG9, LGALS3, LIN7C, LINC01547, LINC02913, LITATS1, LLGL2, LLPH, LOC100128164, LOC100128881, LOC100130855, LOC100131691, LOC100133991, LOC100272217, LOC100289341, LOC100289495, LOC100306951, LOC100505783, LOC100506428, LOC100507373, LOC100507401, LOC100507501, LOC150776, LOC152217,
LOC155060, LOC253039, LOC257396, LOC389791, LOC400604, LOC652276, LOC728613, LOC81691, LRP10, LRRC1, LRRC57, LRRC58, LUC7L3, LYAR, MAF1, MAN1B1, MANBAL, MAP3K11, MAPKAP1, MARCHF6, MARCKSL1, MARK3, MAST4, MAT2A, MAVS,
MCTS2, MDC1, MDH2, MED23, MESD, METTL18, METTL2A, METTL6, METTL9, MGAT2, MGC72080, MICALL2, MIF, MIR1539, MIR3175, MIR320A, MIR3615, MIR4519, MITD1, MKNK2, MKRN2, MOCS2, MRGBP, MRM2, MRPL15,
MRPL20, MRPL21, MRPL22, MRPL30, MRPL58, MRPS15, MTERF1, MTERF4, MTF2, MTRR, MYO19, MYO5A, MYO5C, MYO9A, NABP1, NANP, NAT9, NCAPH, NCBP1, NCBP2, NCBP3, NCK1, NCOR1, NDUFA1, NDUFA10,
NDUFA7, NDUFB10, NECAP2, NEK4, NELFB, NELFCD, NFE2L1, NFKBIA, NHERF1, NHP2, NIP7, NIPA2, NMNAT1, NOCT, NOL8, NOP2, NOP56, NOP58, NOSIP, NPDC1, NPM1, NPM3, NQO1, NR4A2, NRF1,
NSUN5, NUDT1, NUDT16, NUDT9, NUFIP2, NUP133, NUP85, NXF1, OAT, OAZ1, OFD1, OGA, OGG1, ORAI3, ORC5, OSBPL8, OSER1, OVCA2, OXLD1, PA2G4, PABPC1L, PAK2, PAN3-AS1, PCLO, PCMTD1,
PDCD2, PDGFB, PDLIM7, PEBP1, PET117, PEX12, PEX3, PEX39, PGBD2, PHKG2, PHLDA1, PHLDA2, PIAS1, PIGG, PIGL, PIGV, PIGW, PIGX, PIGY, PKM, PKMYT1, PKN2, PLAGL2, PLCG1, PLEKHM3,
PLK2, PLK4, PMAIP1, PMF1, PMF1-BGLAP, PMPCA, PMS2, PNRC1, POFUT1, POLH, POLR1C, POLR1D, POLR2A, POLR3C, POLR3D, POP7, POR, PPIA, PPIF, PPP1CA, PPP1R15A, PPP1R15B, PPP1R8, PPP2CA, PPWD1,
PRIMPOL, PRKAB1, PRKAB2, PRKAG1, PRKRIP1, PRMT2, PRMT2IP, PRMT7, PRP4K, PRPF18, PRPF38B, PRR15, PSMB6, PSMC3IP, PSMD12, PSMD4, PSMG3, PSMG3-AS1, PSPH, PTEN, PTGES2, PTGR2, PUF60, PUM3, PYCR2,
PYGB, PYGO2, PYM1, RAB11A, RAB24, RAB2A, RABGEF1, RABGGTB, RAD9A, RANBP2, RARS1, RBBP6, RBM12, RBM34, RBM4B, RBMX, RBSN, RCC1, RCOR1, RECQL5, RELT, RHBDD1, RIOX1, RIPK2, RIT1,
RLF, RMND1, RNASEH1, RNASEH1-DT, RNF103, RNF166, RNF168, RNF169, RNF216P1, RNF41, RNPS1, RPAP2, RPF2, RPL10A, RPL11, RPL12, RPL13, RPL13A, RPL13AP5, RPL14, RPL3, RPL31, RPL35, RPL36, RPL36AL,
RPL37, RPL37A, RPL38, RPL7A, RPL8, RPLP0, RPLP1, RPP25L, RPPH1, RPRD1B, RPS16, RPS19, RPS21, RPS23, RPS29, RPS3A, RPS6KB2, RPS7, RPS8, RPS9, RPSA, RRAGA, RSL1D1, RSRC2, RSRP1,
SAP30BP, SAR1A, SART1, SAT1, SCAI, SCAMP3, SCAND2P, SCARNA2, SCFD1, SDC4, SDHC, SEC31A, SEC62, SEC63, SECISBP2, SELENOW, SEPHS2, SERP1, SERTAD1, SF3B6, SFN, SFPQ, SFR1, SGSH, SIAH2,
SIKE1, SIPA1L3, SKA3, SKIC8, SKP1, SLC19A2, SLC25A16, SLC25A3, SLC25A40, SLC25A5, SLC25A5-AS1, SLC26A11, SLC26A2, SLC30A6, SLC31A1, SLC39A9, SLC44A1, SLC52A2, SLC5A6, SLC7A6OS, SLCO4A1, SLIRP, SMARCD2, SMG5, SMG6,
SMG7, SMURF2, SNAPC3, SNHG1, SNHG11, SNHG12, SNHG29, SNHG3, SNHG5, SNHG6, SNHG7, SNHG8, SNHG9, SNRNP200, SNRPB, SNRPB2, SNRPD1, SNX13, SNX14, SNX18, SOCS1, SPAG7, SPICE1, SPIDR, SPIN3,
SPOPL, SPOUT1, SPTAN1, SPTSSB, SREK1, SRRD, SRRT, SRSF3, SRSF6, SSR1, STAT1, STK26, STMP1, STYX, STYXL1, SUB1, SUGT1P3, SUPT3H, SURF6, SYAP1, SYNE4, TAF11, TAF12, TAF13, TAF15,
TAOK2, TAOK3, TARBP1, TARS2, TBC1D12, TBC1D7, TBCB, TBCC, TBK1, TCAF1, TCAIM, TCEA1, TDG, TECPR2, TERF2IP, TEX22, TGS1, THAP5, THAP7, THOC1, TIGD1, TIMMDC1, TINF2, TIPARP, TIPIN,
TK1, TKFC, TLNRD1, TM7SF2, TM9SF1, TMC4, TMED2, TMEM134, TMEM141, TMEM147, TMEM177, TMEM18, TMEM230, TMEM41A, TMEM65, TMEM68, TMPO, TMSB10, TNKS2, TNPO1, TOP3B, TOP6BL, TPK1, TRA2A, TRAFD1,
TRAPPC14, TRAPPC4, TRIAP1, TRIM25, TRIP11, TRIP6, TRIR, TRMT11, TRMT61A, TSG101, TSPYL2, TSPYL5, TTPAL, TUBA1C, TUBGCP3, TUBGCP5, TUT1, TXN, TXNDC16, TYW5, UACA, UBAP2, UBB, UBE2S, UBE2W,
UBE3A, UBL5, UEVLD, UFL1, UGCG, UGDH, UGGT1, UGP2, ULK1, ULK3, UNC50, USE1, USP33, USP45, USPL1, VAMP1, VASN, VCPKMT, VEGFA, VGLL4, VPS33A, VPS37C, WASHC4, WDR1, WDR24,
WDR31, WRAP73, WSB1, WTAP, XPO5, XTBD1, YIPF3, YKT6, YTHDF3, ZBED11, ZBED8, ZBTB26, ZBTB49, ZC3H12A, ZC3H15, ZC3H3, ZC3H6, ZCCHC3, ZCCHC9, ZDHHC21, ZFAND5, ZFAND6, ZFP41, ZFYVE16, ZNF23,
ZNF25, ZNF251, ZNF367, ZNF397, ZNF398, ZNF425, ZNF564, ZNF594, ZNF621, ZNF703, ZNF706, ZSCAN25
